Organism: Homo sapiens
Source: Probes & Drugs

Targets (4):
- GYRA: inhibitor; biochemical pActivity 4.94
- GYRB: inhibitor; biochemical pActivity 4.94
- PARC: inhibitor; drug target
- TOPB: inhibitor; drug target

Compound: ZOLIFLODACIN
